microRNA set: RNF26
Species: Homo sapiens
Database: miEAA, miRTarBase mature

microRNAs (5):
hsa-miR-324-5p, hsa-let-7e-5p, hsa-miR-935, hsa-miR-215-5p, hsa-miR-192-5p
